Organism: Homo sapiens
Source: PanelApp Australia gene panels (green: diagnostic grade; amber: borderline; red: low evidence)

Genes on the panel (31):
- SEPTIN9 (septin 9): green, (monoallelic; Amyotrophy, hereditary neuralgic, 162100; Hereditary neuralgic amyotrophy) PMID:21556032 PMID:16186812
- ZFHX2 (zinc finger homeobox 2): red, (monoallelic; congenital insensitivity to pain syndrome, Marsili type MONDO:0958106) PMID:29253101
- RAB7A (RAB7A, member RAS oncogene family): green, (monoallelic; Charcot-Marie-Tooth disease, type 2B, MIM# 600882; MONDO:0010949) PMID:17060578 PMID:15455439
- GLA (galactosidase alpha): green, (x-linked; Fabry disease,	301500)
- PRDM12 (PR/SET domain 12): green, (biallelic; insensitivity to pain; Neuropathy, hereditary sensory and autonomic, type VIII, MIM# 616488) PMID:26975306 PMID:25891934
- SCN10A (sodium voltage-gated channel alpha subunit 10): green, (monoallelic; Small fibre neuropathy; Episodic pain syndrome, familial, 2, MIM# 615551) PMID:33775738 PMID:30731422
- NMNAT2 (nicotinamide nucleotide adenylyltransferase 2): amber, (biallelic; polyneuropathy; erythromelalgia) PMID:31132363 PMID:25271157
- SPTLC2 (serine palmitoyltransferase long chain base subunit 2): green, (monoallelic; Hereditary sensory and autonomic neuropathy type IC; HSAN 1) PMID:26681808 PMID:23658386
- TTR (transthyretin): green, (monoallelic; Hereditary amyloidosis; Amyloidosis, hereditary, transthyretin-related, 105210) PMID:14640030 PMID:26800456
- FAAHP1 (fatty acid amide hydrolase pseudogene 1): red, (unknown; Pain insensitivity) PMID:30929760
- SCN9A (sodium voltage-gated channel alpha subunit 9): green, (both monoallelic and biallelic; HSAN2D, autosomal recessive, AR, 243000; Erythermalgia, primary, AD, 133020) PMID:16392115 PMID:17167479
- TRPA1 (transient receptor potential cation channel subfamily A member 1): amber, (monoallelic; Familial episodic pain syndrome type I; Episodic pain syndrome, familial,  615040) PMID:28314413 PMID:21468319
- SCN11A (sodium voltage-gated channel alpha subunit 11): green, (monoallelic; Episodic pain syndrome, familial, 3, MIM# 615552) PMID:30554136 PMID:28298626
- SPTLC1 (serine palmitoyltransferase long chain base subunit 1): green, (monoallelic; Hereditary sensory neuropathy type IA; HSAN 1) PMID:11242114 PMID:11242106
- KIF1A (kinesin family member 1A): green, (biallelic; Hereditary Sensory and Autonomic Neuropathy, Type II; Neuropathy, hereditary sensory, type IIC, 614213) PMID:25265257 PMID:21820098
- DST (dystonin): green, (biallelic; Neuropathy, hereditary sensory and autonomic, type VI MIM#614653) PMID:28468842 PMID:32528525
- NTRK1 (neurotrophic receptor tyrosine kinase 1): green, (biallelic; HSAN 4; Insensitivity to pain, congenital, with anhidrosis, 256800) PMID:11668614 PMID:8696348
- ATL1 (atlastin GTPase 1): green, (monoallelic; HSN1D; Neuropathy, hereditary sensory, type ID, 613708) PMID:21194679 PMID:22340599
- TRPV1 (transient receptor potential cation channel subfamily V member 1): red, (biallelic; Channelopathy-associated congenital insensitivity to pain, autosomal recessive - MONDO:0009459)
- PLEKHN1 (pleckstrin homology domain containing N1): red, (biallelic; Hereditary sensory and autonomic neuropathy, MONDO:0015364, PLEKHN1-related) PMID:33884296
- CLTCL1 (clathrin heavy chain like 1): amber, (unknown; Congenital insensitivity to pain) PMID:26068709 PMID:29402896
- NAGLU (N-acetyl-alpha-glucosaminidase): amber, (both monoallelic and biallelic; Mucopolysaccharidosis type IIIB (Sanfilippo B), AR, 252920; Late-onset painful sensory neuropathy, AD) PMID:25818867 PMID:12202988
- PRNP (prion protein (Kanno blood group)): green, (monoallelic; Cerebral amyloid angiopathy, PRNP-related,	137440) PMID:27716661 PMID:24224623
- SMPDL3A (sphingomyelin phosphodiesterase acid like 3A): red, (biallelic; Sensory Neuropathy MONDO:0002321, SMPDL3A-related) PMID:33884296
- RETREG1 (reticulophagy regulator 1): green, (biallelic; Neuropathy, hereditary sensory and autonomic, type IIB, MIM# 613115; MONDO:0013142) PMID:19838196 PMID:21115472
- WNK1 (WNK lysine deficient protein kinase 1): green, (biallelic; Neuropathy, hereditary sensory and autonomic, type II, 201300; HSAN 2) PMID:15911806 PMID:16636245
- ELP1 (elongator acetyltransferase complex subunit 1): green, (biallelic; Familial dysautonomia; NEUROPATHY, HEREDITARY SENSORY AND AUTONOMIC, TYPE III) PMID:17985250 PMID:11179021
- ATL3 (atlastin GTPase 3): green, (monoallelic; Neuropathy, hereditary sensory, type IF, 615632; HSN1F) PMID:24459106 PMID:24736309
- CCT5 (chaperonin containing TCP1 subunit 5): amber, (biallelic; Neuropathy, hereditary sensory, with spastic paraplegia, 256840; HSAN with spastic paraplegia) PMID:12874111 PMID:16399879
- NGF (nerve growth factor): green, (biallelic; Neuropathy, hereditary sensory and autonomic, type V, 608654; HSAN 5) PMID:26562335 PMID:20978020
- MPV17 (mitochondrial inner membrane protein MPV17): red, (biallelic; Mitochondrial DNA depletion syndrome 6 (hepatocerebral type), 256810; Navajo neurohepatopathy) PMID:16582910 PMID:16909392

Panel: Pain syndromes
Parent terms: is a Neurology and neurodevelopmental disorders
